GO term: proton-transporting ATPase activity, rotational mechanism
Species: Candida albicans SC5314
Database: Gene Ontology annotations
Description: Enables the transfer of protons from one side of a membrane to the other by a rotational mechanism according to the reaction: ATP + H2O + 4 H+(in) => ADP + phosphate + 5 H+(out).
Identifier: GO:0046961
Synonyms: hydrogen ion transporting ATPase activity, rotational mechanism
Parent terms: is a proton transmembrane transporter activity; is a ATPase-coupled monoatomic cation transmembrane transporter activity; is a ATPase activity, coupled to transmembrane movement of ions, rotational mechanism
Aspect: molecular function
Evidence codes: IBA biological aspect of ancestor; IEA electronic annotation; ISS sequence or structural similarity

Genes annotated directly (9):
- CAALFM_C110750CA (H(+)-transporting V0 sector ATPase subunit e): enables, IEA | contributes to, IBA
- STV1 (Stv1p): enables, IEA | contributes to, IBA
- TFP1 (H(+)-transporting V1 sector ATPase subunit A): enables, IBA
- VMA4 (H(+)-transporting V1 sector ATPase subunit E): enables, IEA; IBA
- VMA5 (H(+)-transporting V1 sector ATPase subunit C): enables, IEA; IBA
- VMA6: contributes to, IBA
- VMA7 (H(+)-transporting V1 sector ATPase subunit F): enables, IEA; ISS PMID:15861817
- VMA8 (H(+)-transporting V1 sector ATPase subunit D): contributes to, IBA
- VPH1 (H(+)-transporting V0 sector ATPase subunit a): contributes to, IBA

Genes annotated directly: enables, IEA (5):
- CAALFM_C113280CA (H(+)-transporting V0 sector ATPase subunit c'')
- CUP5 (H(+)-transporting V0 sector ATPase subunit c)
- VMA10 (H(+)-transporting V1 sector ATPase subunit G)
- VMA11 (H(+)-transporting V0 sector ATPase subunit c')
- VMA13 (H(+)-transporting V1 sector ATPase subunit H)
